Organism: Homo sapiens
Source: Enrichr library Rummagene transcription factors
Set type: gene sets mined from supplementary tables of open-access papers
Resource: https://rummagene.com/

Genes (34):
RFC3, MCM4, FEN1, POLE4, MCM7, POLE2, RNASEH1, RFC1, RFC2, MCM6, RNASEH2A, MCM3, POLA2, PCNA, RFC5, LIG1, POLA1, POLD1, PRIM2, RFC4, POLD2, POLE, SSBP1, MCM5, POLE3,
RPA1, DNA2, PRIM1, RNASEH2B, MCM2, RPA2, RPA3, RNASEH2C, POLD3

Gene list: PMC6109294-13045 2018 650 MOESM1 ESM.xlsx-ST12 KEGG JURKAT-Unnamed 17 KLF6
Study: PMC6109294
